2'-deoxyribonucleoside catabolic process
Drosophila melanogaster, Gene Ontology annotations

The chemical reactions and pathways resulting in the breakdown of any one of a family of organic molecules consisting of a purine or pyrimidine base covalently bonded to a sugar deoxyribose (a deoxyribonucleoside).

Identifier: GO:0046121
Synonyms: deoxyribonucleoside breakdown; deoxyribonucleoside catabolic process; deoxyribonucleoside catabolism; deoxyribonucleoside degradation
Parent terms: is a 2'-deoxyribonucleoside metabolic process; is a nucleoside catabolic process
Child terms with annotated genes: deoxyinosine catabolic process (2); deoxyguanosine catabolic process (2); pyrimidine deoxyribonucleoside catabolic process (3)
Aspect: biological process
Evidence codes: IBA biological aspect of ancestor

Genes annotated directly (1):
- Dera (Deoxyribose-phosphate aldolase): involved in, IBA

Further genes annotated to more specific terms (5):
CG8360, CG18128, CG8353, CG16758, CG8349
